PD231260
Homo sapiens, Probes & Drugs

Targets (9):
- ALDH1A1 (aldehyde dehydrogenase 1 family member A1): biochemical pActivity 4.4
- IMPA1 (inositol monophosphatase 1): biochemical pActivity 6.0
- NFKB1 (nuclear factor kappa B subunit 1): biochemical pActivity 5.88
- NFKB2 (nuclear factor kappa B subunit 2): biochemical pActivity 5.88
- NPSR1 (neuropeptide S receptor 1): biochemical pActivity 6.9
- RELA (RELA proto-oncogene, NF-kB subunit): biochemical pActivity 5.88
- RORC (RAR related orphan receptor C): biochemical pActivity 4.65
- SMN1 (survival of motor neuron 1, telomeric): biochemical pActivity 5.0
- TP53 (tumor protein p53): biochemical pActivity 5.0
